Kinase: MAPK9.JNK2 (mitogen-activated protein kinase 9)
Species: Homo sapiens
Database: PTMsigDB
Category: kinase substrate sites from in vitro kinase-to-phosphosite screens

Substrates and sites (189):
- AARS2 (alanyl-tRNA synthetase 2, mitochondrial): T673
- ATP1A1 (ATPase Na+/K+ transporting subunit alpha 1): S228
- KLC1: S460
- RPL18: S130; T122
- EIF2S1: T279
- SF1: T232
- SERBP1: S234
- KTI12: S184
- UGDH: T88
- DYNC1LI1: S516; T513
- KHSRP: S184
- KPNA2: S62
- MYBBP1A: S11
- WBP11: S237
- RPS20: T9
- ANAPC1: S313; S317
- MLF2: S238
- HUWE1: T2889
- PDAP1: S19
- ASS1 (argininosuccinate synthase 1): T219
- XRN2: T357; T363
- SKIC2: S245
- NAV1: S1000; T1006
- ACTN4: T615
- G3BP1: S231
- NAP1L1: T62; T64
- TP53BP1: S1426; S1430; S380
- SRPK1: S35
- AHCYL2: S107
- MTA2: S435
- TRIP10: T302
- NUP93: S430
- UBR4: S178
- GPS1: S464; T475
- OXCT1: S509
- HSP90B1: S552
- SHTN1: S532; S534; S494
- RCN1: T76
- NSUN2: S716
- TKT: S548
- CIAPIN1: T123
- TOM1: S417
- RANBP2: S1400; T1396
- ATXN2L: S594
- HDAC7: S165
- BTF3: T182
- COPB2: T799
- ZC3HC1: S335; S344; S370
- POLR2A: S1913; S1917
- FUBP1: S140
- CALU: T65
- DDX19A: T467
- CSNK1A1: T321
- MEPCE: S254
- CAPZB (capping actin protein of muscle Z-line subunit beta): S207; S245
- CLTC: S886
- PSMD2: S16
- RRM1: S559
- PPA2: S317
- NUMA1: T2000
- ATF2: T69; T71
- PABIR1: S143; S147
- RPS2: T252
- PDIA6 (protein disulfide isomerase family A member 6): S245
- TACC2: S590
- SACK1A (scaffolding CK1 anchoring protein A): S357
- HSPB1: S176
- PSMC3: S376
- PSMF1: S152; S153
- SMC4: S22
- AHNAK: S41; S93; S216; T3716; T4564
- EIF2A: S478; T487
- TBC1D15: T672
- LIMD1: S421; S424
- TSSC4: S79; S82
- AFAP1 (actin filament associated protein 1): S264
- TPI1: S80; T76
- ANXA1: S170; S34; S37
- BIN1: T292
- MYO18A: S164
- PTGES3: S113
- PDLIM1: S130
- PRKCSH: S439
- CDK12: S249
- PCNP: T139
- PYCR1: S294; S301
- CNOT12: S712; S494; S498
- CLTA: S124
- ENO1 (enolase 1): S263; S272
- MAP4: S507
- DBN1 (drebrin 1): T346
- ANKRD17: S1794
- KHDRBS1: T33
- SGTA: T81
- SNTB1: S87
- ACD: T108
- HSPA4L: T545
- GYS1 (glycogen synthase 1): T657
- GIT1: S362
- RPL11: T43; T46
- SF3B1: T223; T227
- RRBP1: S1277
- TRIM28: S752; S757
- LIMA1: S188
- CLNS1A: T223
- BCL9: T115
- DLGAP5: T326; T329
- GLUD2 (glutamate dehydrogenase 2): T410
- LARP1: S444; T449
- PRRC2C: T1965
- WDR44: S96
- NIBAN2: S678; S679; S683
- Q9H3K6: T76
- NIFK (nucleolar protein interacting with the FHA domain of MKI67): T234; T238
- MCM4: S131
- HNRNPD: S190; T193
- MTRR (5-methyltetrahydrofolate-homocysteine methyltransferase reductase): S171
- GORASP2: T154; T157
- PSMD3: S430
- NDRG3: S272
- MARCKS: S26
- DYNC1I2: T107
- CDC42EP2: S141; T137
- CKB: T35
- PLEKHA5: S915; S919
- HIBADH (3-hydroxyisobutyrate dehydrogenase): S88
- PPA1: S250; T245
- NCAPD3: S1329
- RPRD2: S928
- ARID1A: S363
- CDC5L: T385; T396
- CBL: T568
- TANC2: S169
- SEC16A: S2075
- USP47: S822
- MAP7D1: S70; S86
- MUC1: S131
- ARHGAP1: S51
- SRRM2: S1404; S2272; T1413
- SCRIB: S504
- MIA3: S288
- AHSA1: S218
- EIF4G1 (eukaryotic translation initiation factor 4 gamma 1): T136
- EPRS1: S885; S688; T737
- PXN: S302; S106
- POLDIP3: S246
- DHX38 (DEAH-box helicase 38): T265; T269
- PACSIN3: S319
- EEF1D: S162; S70
- YAP1: S251; S313; T119
- TRAP1 (TNF receptor associated protein 1): S515
- NAP1L4: S12
- PKN2: T121; T124
- FLNA: S2311; S2319
- PPID: S5
- ATF7: S121; T51; T53
- MAP1S: S733
- EIF4EBP1: S65
- HSPD1: S225
- HNRNPL: S101
- PWP1: S57
- DOCK7: S910; T907
- CTNNA1: S295
- PSMC5: T101
- TRIP13: S18
- AMPD2: S70
- WDR11: S1216
- MAPK9: T183
- PDCD6IP: T741
- LMO7: S345
- HMCES: S45
- OSBP: T332
- PHLDB2: S501
- LIMCH1 (LIM and calponin homology domains 1): S1055; S1066; S1357; S58; T56
- TXLNG: S97
- PAFAH1B3: T12
- GRIPAP1: S624
- KLC2: S368
- GAGE12F: T40
- SFPQ: T687
- MPRIP: S326
- CEP250: S2229
- CEP170: S1521; S1522; T1533
- DLG5: S806; S816
- CAD: S1038
- FOXK1: T436
- TWF1: S143
- PNPT1: S754
- HNRNPDL: S122
